Gene list: PMC8649620-mmc3.xlsx-Terms With Genes Up p01-Symbol
Species: Homo sapiens
Database: Enrichr library Rummagene signatures
Study: PMC8649620
Set type: gene sets mined from supplementary tables of open-access papers
Resource: https://rummagene.com/

Labelled up (117):
ABL2, ABLIM2, ADARB1, AK5, ALS2, ANKRD27, ATG9B, B3GNT4, BANP, CACYBP, CDH18, CDHR3, CEP170B, CIART, CLIP1, CNKSR1, COL27A1, CPLX2, DGKZ, DNAJB6, DOC2A, DUSP12, DYNC2I1, EDC3, ENTR1,
EPHA6, ESPN, FAM53B, FKBP4, GALR3, GDF6, HAND2, HOXB6, HOXB7, HOXC10, HOXC6, HOXC9, HPRT1, HSPE1, HTR5A, JADE1, KCNK12, KDM4C, KHDC4, KIF1A, LARP1B, LAS1L, LIMCH1, LYG1, MAL,
MICAL3, MOBP, MRRF, MTHFD1L, MTURN, MXD4, NAPB, NCS1, NEDD4L, NEFL, NFX1, NOM1, NOP58, NOS1AP, NUDC, PACSIN1, PCID2, PCLO, PDK1, PDXP, PI4KA, PITPNM2, PITX1, PLD6, PLP1,
POM121, POM121B, POM121C, PPID, PRPF3, PTPN20, PUS7, RAB25, RANGAP1, RBM28, RIMS1, RYR2, SGSM3, SLC17A7, SLC37A3, SLC38A1, SLC6A15, SMG5, SMG7, SNCA, SPATA6L, STIP1, STYXL1, SV2B, TAF4B,
TENM3, TERT, TEX14, TPSAB1, TPSB2, TRA2A, TRIM52, TRIT1, TTLL11, TUBB4A, TULP2, UBAP2, UBQLN1, USP36, WDR45B, YARS1, ZNF483
